granulosa cell tumor
Saccharomyces cerevisiae S288C, Alliance of Genome Resources disease annotations

A sex cord-gonadal stromal tumor that has material basis in granulosa cells and arises from the sex cord stroma.

Identifier: DOID:2999
Synonyms: cancer of granulosa cells; Granulosa Cell Cancer; Granulosa Cell Cancers; granulosa cell neoplasm; Granulosa Cells Cancer; Granulosa Cells Cancers
Parent terms: is a sex cord-gonadal stromal tumor; is a ovarian cancer
Evidence codes: IEA electronic annotation

Associated genes (6):
- BCY1 (cAMP-dependent protein kinase regulatory subunit BCY1): marker via orthology, IEA based on PRKAR2B (Hsa)
- HCM1 (Hcm1p): implicated via orthology, IEA based on Foxl2 (Mmu)
- HNT2 (bis(5'-adenosyl)-triphosphatase): implicated via orthology, IEA based on FHIT (Hsa)
- MGT1 (methylated-DNA--protein-cysteine methyltransferase): implicated via orthology, IEA based on MGMT (Hsa)
- YPK1 (serine/threonine protein kinase YPK1): marker via orthology, IEA based on SGK1 (Hsa)
- YPK2 (putative protein kinase YPK2): marker via orthology, IEA based on SGK1 (Hsa)
